Compounds and their targets, DGIdb
Organism: Homo sapiens
Each line gives the genes, then the name.

ALB (TTD) -> GADOFOSVESET TRISODIUM
ALB (TTD) -> RU-101
ALB (TTD) -> ALBUMIN HUMAN-KJDA
ALB (TTD) -> IODIPAMIDE
ALB (TTD) -> GADOBENATE DIMEGLUMINE
ALB (TTD); USP1 (DTC); VDR (DTC) -> SODIUM DODECYL SULFATE
ALDH1A1 (DTC) -> PHENYLGLYOXAL
ALDH1A1 (DTC) -> GNF-PF-2547
ALDH1A1 (DTC) -> NITROBENZENE
ALDH1A1 (DTC) -> N-(4-(CYANO(PHENYL)METHYL)PHENYL)ACETAMIDE
ALDH1A1 (DTC) -> DISULFOTON
ALDH1A1 (DTC) -> EUGENOL
ALDH1A1 (DTC) -> 3,4-DIMETHOXYBENZALDEHYDE
ALDH1A1 (DTC) -> SJ000295151
ALDH1A1 (DTC) -> ANISALDEHYDE
ALDH1A1 (DTC) -> GNF-PF-872
ALDH1A1 (DTC) -> GNF-PF-663
ALDH1A1 (DTC) -> BINOSPIRONE
ALDH1A1 (DTC) -> VALERENIC ACID
ALDH1A1 (DTC) -> 13-EPI-SCLOREOL
ALDH1A1 (DTC) -> 2,3-DICHLORO-PROPENE
ALDH1A1 (DTC) -> SODIUM AZIDE
ALDH1A1 (DTC) -> MMV396705
ALDH1A1 (DTC) -> 2-NITRO-ETHANOL
ALDH1A1 (DTC) -> DNDI1417011
ALDH1A1 (DTC) -> GNF-PF-948
ALDH1A1 (DTC) -> 5-METHOXYISATIN
ALDH1A1 (DTC) -> ALPHA-CYPERMETHRIN
ALDH1A1 (DTC) -> 2-TERT-BUTYLPHENOL
ALDH1A1 (DTC) -> PHTHALIC ACID
ALDH1A1 (DTC) -> METHYLEPHEDRINE
ALDH1A1 (DTC) -> TCMDC-125518
ALDH1A1 (DTC) -> BIS(2-ETHYLHEXYL) PHTHALATE
ALDH1A1 (DTC) -> PHENYL ISATIN
ALDH1A1 (DTC) -> AZEPANE
ALDH1A1 (DTC) -> BENZALDEHYDE
ALDH1A1 (DTC) -> METHYL ISOBUTYL KETONE
ALDH1A1 (DTC) -> TCMDC-125773
ALDH1A1 (DTC) -> AVOCADYNE ACETATE
ALDH1A1 (DTC) -> 2-METHYL-5,7,8-TRIMETHOXYISOFLAVONE
